# BPTF (bromodomain PHD finger transcription factor)

Organism: Homo sapiens
Source: ChEA3 tissue library, pancreas
Content: genes co-expressed with the factor in samples of this tissue

Co-expressed genes (300):
PRRC2C, BAZ2B, BRD10, BOD1L1, VPS13B, ZC3H13, ARID4A, BDP1, NCOR1, AKAP9, NSRP1, RBM25, AC009060.1, FAM193A, LRRC37A2, RSF1, FNBP4, NIPBL, NKTR, AC004824.1, AC004824.2, SPDYE5, NECTIN4-AS1, LRCH3, KMT2E,
ZNF827, BCLAF3, GOLGB1, TBC1D8B, AC005086.2, AKAP13, ANKHD1, SRRM1, BLOC1S6, SPDYE16, CHD2, PHIP, BMS1P1, NEMF, ATP9B, ANKRD12, NAIP, ITSN2, RP11-1277A3.2, ADAMTSL3, ATXN2, SLTM, CTB-159G17.3, PRDM2, ATRX,
AC093826.1, UBE2Q2P1, C3orf62, RNPC3, MTATP6P1, SCAPER, PNN, RBM41, ZNF814, ZFC3H1, MT-ND4L, NANOGP5, SLFN12L, ARID4B, EP400P1, BRD4, SPDYE1, PPP1R13B, AL023875.1, GOLGA4, SPEN, LRRFIP1, KMT2A, LINC01347, AC023283.1,
POU2F1, ANKRD36B, ASH1L, NPIPB5, ROCK1, CCDC66, MIPOL1, TNRC6C, HMBOX1, ZNF789, PHACTR4, ZNF236, ANKRD36, SCAF11, ANKRD11, TRIM22, ANKDD1A, TRIM38, PNISR, GTF2IP20, ZSCAN30, SZT2, LUC7L3, GOLGA6L5P, GCC2,
NRDE2, ANKRD26, RP11-526A4.1, DMTF1, AGAP5, DYNC2I1, LUC7L, ZC3H6, CFLAR, HOOK3, RAB11FIP1P1, PCNT, CCDC191, RP11-274B21.1, USP8, CDC42BPA, LRRC37A3, RESF1, GABPB2, SPDYE2, ZNF609, KMT2C, KIAA1328, RP3-449O17.1, GTF2IP12,
TRIP11, AC090154.1, PRPF38B, RP11-449H3.3, OR4A14P, AL691477.1, TPR, SFSWAP, MSH5, MPHOSPH8, CLEC2D, POGZ, CEP290, OFD1, RP11-1023L17.1, CNTRL, SYNE2, AC092933.4, SETD2, NPIPB3, CCDC144BP, RPAP2, SYT15, AC131263.1, TMEM106A,
RP11-384K6.6, ZNF587, CFAP44, POLR2J3, SHPRH, TCF25, GPATCH8, SP100, R3HDM2, RP11-484D2.3, AC005077.8, SETD5, USP42, RP11-454F8.2, SRSF11, NCBP3, PCDHGA8, CTD-2583A14.11, CATSPER2, TRIM52, AGAP6, SCAND2P, CASP8AP2, RP11-419C5.2, ZNF280D,
CCDC146, NPIPA7, RP11-274B21.2, MPV17L, SPECC1L-ADORA2A, NEIL1, CHD7, MAB21L3, PLEKHA5, RP11-616K22.1, MTND2P28, PHYKPL, NOPCHAP1, SPDYE10, ATP6V0E1P2, PPIG, AL354822.1, PHF12, CEP350, AC009977.1, ORC4, REV3L, SNX29P2, MEI1, RBBP6,
CROCCP3, RP11-792A8.1, AC007326.1, ECHDC2, ZNF621, ZNF605, ZMAT1, DNHD1, CCDC57, DCAF5, RNF213, DNASE1, ZNF154, PCF11, CEACAM19, CHD3, RP11-206L10.2, RILPL1, FCRL5, SPDYE3, MKNK1, EGFL8, AC141586.5, ZNF37BP, IGSF6,
RBM5, AC007347.1, CEP135, C5AR1, CHKB, SIDT1, TCHP, SAFB2, ERICH1, AGAP4, UPF3A, PTPN7, AC073657.1, NPIPB4, ACAP1, FCAR, TRAF5, MYO18A, CCAR1, MORC4, ENOSF1, KANSL1, CLIP1, INO80D, ZNF37A,
PCSK7, HERC2P9, ZNF8, NBPF14, ARL17B, GSG1, TMEM45A, ANKS3, RIF1, FBXL20, SLC24A1, RP11-231C14.4, NBPF19, CENPC, VPS53, RPL7L1P12, ZNF785, ZNF552, ZNF233, REL, TTLL3, MARK3, PCGF3, CWF19L2, GGA1,
PRSS48, SPN, SDHAP1, NPIPA1, RP11-201O14.1, TNRC6B, RP11-496D1.2, KDM5A, N4BP2L2, NBPF11, ZNF692, MTRNR2L8, RUFY2, PROCA1, AAK1, ZBTB7A, MAST3, POLHP1, AGO3, ENTPD1, KPNA5, FAM157A, SLC71A3P, RP11-635N19.2, STAG3L3
